Organism: Sus scrofa
Source: Gene Ontology annotations
Aspect: biological process
Evidence codes: IBA biological aspect of ancestor

Genes annotated directly (1):
- SMIM1 (small integral membrane protein 1): involved in, IBA

GO term: nucleate erythrocyte development
The process aimed at the progression of a nucleate erythrocyte over time, from initial commitment of the cell to a specific fate, to the fully functional differentiated cell.
Identifier: GO:0048823
Synonyms: nucleate RBC development; nucleate red blood cell development
Parent terms: is a erythrocyte development; part of nucleate erythrocyte differentiation
